Organism: Homo sapiens
Source: DISEASES (Jensen lab), knowledge channel; confidence from 1 to 5

Genes annotated directly: confidence 4, UniProtKB-KW (84):
FDXR, SPTLC2, REEP1, ATL1, GAN, MT-CO3, ATL3, NDUFS2, SORD, CTDP1, MT-CYB, PDXK, ITPR3, CADM3, MT-CO1, MYH14, TYMP, GBF1, SLC25A19, SYT2, RTN2, DMXL2, SLC5A7, MT-ND2, OTOF,
SLC25A1, ATP11A, SNAP25, COQ7, SNAP29, RRM2B, TWNK, ALG2, ALG14, DCAF8, APOA1, SLC18A3, MYO9A, PRICKLE2, TECPR2, FBLN5, ACOX1, DNAJC3, KLC2, IARS2, DGUOK, RFC1, SPTAN1, EMILIN1, TMEM43,
DST, SCN11A, NEMF, RPIA, GBE1, PRICKLE3, DIAPH3, JAG1, VAMP1, PMP2, DHX16, COL13A1, AP1S1, VRK1, POLR3B, TTR, PSMC3, PREPL, PRDM12, FLVCR1, SLC5A6, LRP4, MT-ND5, CFAP276, NUDT2,
POLG, VWA1, TFG, DNAJC30, CCT5, UQCRC1, DPAGT1, SPTBN4, FBXO38

Genes annotated directly: confidence 5, MedlinePlus | confidence 4, UniProtKB-KW (90):
- RAB7A (RAB7A, member RAS oncogene family)
- MT-ATP6 (mitochondrially encoded ATP synthase 6)
- TRIM2 (tripartite motif containing 2)
- GJB1 (gap junction protein beta 1)
- PDK3 (pyruvate dehydrogenase kinase 3)
- AGRN (agrin)
- SIGMAR1 (sigma receptor chaperone 1)
- NGF (nerve growth factor)
- DNMT1 (DNA methyltransferase 1)
- NEFH (neurofilament heavy chain)
- ELP1 (elongator acetyltransferase complex subunit 1)
- HSPB1 (heat shock protein family B (small) member 1)
- VCP (valosin containing protein)
- KARS1 (lysyl-tRNA synthetase 1)
- CHRNB1 (cholinergic receptor nicotinic beta 1 subunit)
- NEFL (neurofilament light chain)
- GDAP1 (ganglioside induced differentiation associated protein 1)
- ATP7A (ATPase copper transporting alpha)
- MORC2 (MORC family CW-type zinc finger 2)
- DCTN1 (dynactin subunit 1)
- LRSAM1 (leucine rich repeat and sterile alpha motif containing 1)
- DOK7 (docking protein 7)
- RAPSN (receptor associated protein of the synapse)
- SURF1 (SURF1 cytochrome c oxidase assembly factor)
- SLC12A6 (solute carrier family 12 member 6)
- MFN2 (mitofusin 2)
- DNM2 (dynamin 2)
- TRPV4 (transient receptor potential cation channel subfamily V member 4)
- HARS1 (histidyl-tRNA synthetase 1)
- BSCL2 (BSCL2 lipid droplet biogenesis associated, seipin)
- CHRND (cholinergic receptor nicotinic delta subunit)
- MARS1 (methionyl-tRNA synthetase 1)
- ABHD12 (abhydrolase domain containing 12, lysophospholipase)
- ATP1A1 (ATPase Na+/K+ transporting subunit alpha 1)
- MME (membrane metalloendopeptidase)
- DHTKD1 (dehydrogenase E1 and transketolase domain containing 1)
- MTMR2 (myotubularin related protein 2)
- SCN4A (sodium voltage-gated channel alpha subunit 4)
- GARS1 (glycyl-tRNA synthetase 1)
- PRPS1 (phosphoribosyl pyrophosphate synthetase 1)
- SPTLC1 (serine palmitoyltransferase long chain base subunit 1)
- LMNA (lamin A/C)
- BAG3 (BAG cochaperone 3)
- SBF1 (SET binding factor 1)
- AARS1 (alanyl-tRNA synthetase 1)
- SH3TC2 (SH3 domain and tetratricopeptide repeats 2)
- COLQ (collagen like tail subunit of asymmetric acetylcholinesterase)
- WARS1 (tryptophanyl-tRNA synthetase 1)
- MUSK (muscle associated receptor tyrosine kinase)
- KIF1B (kinesin family member 1B)
- MT-ND4L (mitochondrially encoded NADH 4L dehydrogenase)
- PRX (periaxin)
- EGR2 (early growth response 2)
- HSPB8 (heat shock protein family B (small) member 8)
- LITAF (lipopolysaccharide induced TNF factor)
- INF2 (inverted formin 2)
- SBF2 (SET binding factor 2)
- CHRNE (cholinergic receptor nicotinic epsilon subunit)
- FGD4 (FYVE, RhoGEF and PH domain containing 4)
- HSPB3 (heat shock protein family B (small) member 3)
- MT-ND6 (mitochondrially encoded NADH dehydrogenase 6)
- AIFM1 (apoptosis inducing factor mitochondria associated 1)
- KIF1A (kinesin family member 1A)
- MT-ND4 (mitochondrially encoded NADH dehydrogenase 4)
- MED25 (mediator complex subunit 25)
- NAGLU (N-acetyl-alpha-glucosaminidase)
- IGHMBP2 (immunoglobulin mu DNA binding protein 2)
- DNAJB2 (DnaJ heat shock protein family (Hsp40) member B2)
- COX6A1 (cytochrome c oxidase subunit 6A1)
- HK1 (hexokinase 1)
- GNB4 (G protein subunit beta 4)
- MCM3AP (minichromosome maintenance complex component 3 associated protein)
- RETREG1 (reticulophagy regulator 1)
- PMP22 (peripheral myelin protein 22)
- PLEKHG5 (pleckstrin homology and RhoGEF domain containing G5)
- MT-ND1 (mitochondrially encoded NADH dehydrogenase 1)
- HINT1 (histidine triad nucleotide binding protein 1)
- CHAT (choline O-acetyltransferase)
- GFPT1 (glutamine--fructose-6-phosphate transaminase 1)
- SPG11 (SPG11 vesicle trafficking associated, spatacsin)
- FIG4 (FIG4 phosphoinositide 5-phosphatase)
- CHRNA1 (cholinergic receptor nicotinic alpha 1 subunit)
- SLC25A46 (solute carrier family 25 member 46)
- NDRG1 (N-myc downstream regulated 1)
- YARS1 (tyrosyl-tRNA synthetase 1)
- CNTNAP1 (contactin associated protein 1)
- DYNC1H1 (dynein cytoplasmic 1 heavy chain 1)
- COA7 (cytochrome c oxidase assembly factor 7)
- WNK1 (WNK lysine deficient protein kinase 1)
- MPV17 (mitochondrial inner membrane protein MPV17)

Genes annotated directly: confidence 5, MedlinePlus (21):
- ARHGEF10 (Rho guanine nucleotide exchange factor 10)
- ATP2A1 (ATPase sarcoplasmic/endoplasmic reticulum Ca2+ transporting 1)
- CHN1 (chimerin 1)
- DCTN2 (dynactin subunit 2)
- DRP2 (dystrophin related protein 2)
- FRMD7 (FERM domain containing 7)
- JPH1 (junctophilin 1)
- KIF21A (kinesin family member 21A)
- KIF5A (kinesin family member 5A)
- MAFB (MAF bZIP transcription factor B)
- OPA3 (outer mitochondrial membrane lipid metabolism regulator OPA3)
- PHOX2A (paired like homeobox 2A)
- PLEC (plectin)
- PTRH2 (peptidyl-tRNA hydrolase 2)
- SCN9A (sodium voltage-gated channel alpha subunit 9)
- SCO2 (synthesis of cytochrome C oxidase 2)
- SEPTIN9 (septin 9)
- SETX (senataxin)
- SGPL1 (sphingosine-1-phosphate lyase 1)
- TUBB2B (tubulin beta 2B class IIb)
- TUBB3 (tubulin beta 3 class III)

Term: ICD10:G13
